# PD226507

Organism: Homo sapiens
Source: Probes & Drugs

Targets (13):
- ALDH1A1 (aldehyde dehydrogenase 1 family member A1): biochemical pActivity 4.8
- CASP1 (caspase 1): biochemical pActivity 4.4
- CASP7 (caspase 7): biochemical pActivity 4.5
- HPGD (15-hydroxyprostaglandin dehydrogenase): biochemical pActivity 4.6
- HSD17B10 (hydroxysteroid 17-beta dehydrogenase 10): biochemical pActivity 4.8
- KDM4E (lysine demethylase 4E): biochemical pActivity 4.55
- KMT2A (lysine methyltransferase 2A): biochemical pActivity 5.35
- LEF: biochemical pActivity 6.0
- MAPK1 (mitogen-activated protein kinase 1): biochemical pActivity 4.6
- MAPT (microtubule associated protein tau): biochemical pActivity 4.7
- MEN1 (menin 1): biochemical pActivity 5.35
- NPSR1 (neuropeptide S receptor 1): biochemical pActivity 4.9
- TSHR (thyroid stimulating hormone receptor): biochemical pActivity 5.4
